Organism: Caenorhabditis elegans
Source: Gene Ontology annotations
Aspect: biological process
Evidence codes: IBA biological aspect of ancestor; IEA electronic annotation

Genes annotated directly (5):
- mvk-1 (GHMP kinase C-terminal domain-containing protein): involved in, IBA
- dhcr-24 (Delta(24)-sterol reductase;Delta(24)-sterol reductase homolog dhcr-24): involved in, IEA
- Y48B6A.13 (Diphosphomevalonate decarboxylase): involved in, IEA
- F32D8.13 (Phosphomevalonate kinase): involved in, IEA; IBA
- dhcr-7 (7-dehydrocholesterol reductase): involved in, IBA

GO term: cholesterol biosynthetic process
The chemical reactions and pathways resulting in the formation of cholesterol, cholest-5-en-3 beta-ol, the principal sterol of vertebrates and the precursor of many steroids, including bile acids and steroid hormones.
Identifier: GO:0006695
Synonyms: cholesterol anabolism; cholesterol biosynthesis; cholesterol formation; cholesterol synthesis
Parent terms: is a cholesterol metabolic process; is a sterol biosynthetic process; is a secondary alcohol biosynthetic process
